Coprophilia (disorder)
Homo sapiens, DisGeNET, all sources

UMLS: C0270500
Class: Mental or Behavioral Dysfunction

Score below 0.1, mostly text-mined (12):
- IFNG (interferon gamma)
- IL1B (interleukin 1 beta)
- IL6 (interleukin 6)
- CXCL8 (C-X-C motif chemokine ligand 8)
- PLA2G1B (phospholipase A2 group IB)
- PLA2G2A (phospholipase A2 group IIA)
- PTGS2 (prostaglandin-endoperoxide synthase 2)
- TNF (tumor necrosis factor)
- PLA2G6 (phospholipase A2 group VI)
- PLA2G10 (phospholipase A2 group X)
- PTGES (prostaglandin E synthase)
- IMPACT (impact RWD domain protein)
